Organism: Xenopus tropicalis
Source: Alliance of Genome Resources disease annotations
Evidence codes: IEA electronic annotation

Associated genes (1):
- polr1a (polymerase (RNA) I polypeptide A): implicated via orthology, IEA based on POLR1A (Hsa)

Disease: acrofacial dysostosis Cincinnati type
An acrofacial dysostosis characterized by a spectrum of mandibulofacial dysostosis phenotypes, such as cleft palate, micrognathia, malar flattening, microcephaly and, in some cases, extrafacial skeletal defects. It is that has material basis in heterozygous mutation in the POLR1A gene on chromosome 2p11.
Identifier: DOID:0060353
Synonyms: AFDCIN; Cincinnati type of acrofacial dysostosis
Parent terms: is a autosomal dominant disease; is a acrofacial dysostosis; is a Mandibulofacial Dysostosis
